Organism: Caenorhabditis elegans
Source: Gene Ontology annotations
Aspect: molecular function
Evidence codes: IEA electronic annotation

Genes annotated directly (1):
- lpr-2 (LiPocalin-Related protein): enables, IEA

GO term: retinol transmembrane transporter activity
Enables the transfer of retinol from one side of a membrane to the other. Retinol is vitamin A1, 2,6,6-trimethyl-1-(9'-hydroxy-3',7'-dimethylnona-1',3',5',7'-tetraenyl)cyclohex-1-ene, one of the three components that makes up vitamin A.
Identifier: GO:0034632
Synonyms: vitamin A1 transporter activity
Parent terms: is a alcohol transmembrane transporter activity; is a vitamin transmembrane transporter activity; is a lipid transmembrane transporter activity
